GO term: spindle pole
Species: Schizosaccharomyces pombe
Database: Gene Ontology annotations
Description: Either of the ends of a spindle, where spindle microtubules are organized; usually contains a microtubule organizing center and accessory molecules, spindle microtubules and astral microtubules.
Identifier: GO:0000922
Parent terms: is a cellular anatomical structure; part of spindle
Child terms with annotated genes: polar microtubule (6); meiotic spindle pole (10); mitotic spindle pole (3)
Aspect: cellular component
Evidence codes: IBA biological aspect of ancestor; IEA electronic annotation

Genes annotated directly: is active in, IBA (4):
- alp14 (microtubule polymerase alp14)
- ark1 (aurora kinase)
- dis1 (TOG/XMAP215 microtubule plus end tracking polymerase Dis1)
- plo1 (Polo kinase Plo1)

Genes annotated directly: located in, IEA (8):
alp16 alp4 alp6 las1 php4 prp3 sec6 sfi1

Further genes annotated to more specific terms (14):
- cut7 (kinesin-5 family plus-end directed microtubule motor, bimC subfamily Cut7)
- ypt3 (Rab11 family GTPase Ypt3)
- ask1 (DASH complex subunit Ask1)
- klp2 (kinesin-14 family minus-end directed microtubule motor Klp2)
- syb1 (synaptobrevin family receptor)
- pkl1 (kinesin-14 family minus-end directed microtubule motor Pkl1)
- alp7 (kinetochore-associated protein Alp7)
- ase1 (antiparallel microtubule cross-linking factor Ase1)
- sid4 (SIN component scaffold protein Sid4)
- sec2 (guanyl-nucleotide exchange factor Sec2)
- sad1 (protein Sad1)
- sec8 (exocyst complex subunit Exo4)
- dam1 (DASH complex subunit Dam1)
- csi1 (protein Csi1)
